CDC5L (cell division cycle 5 like)
Homo sapiens, ChEA3 tissue library, lung

Content: genes co-expressed with the factor in samples of this tissue

Co-expressed genes (300):
CTC1, HES7, BLTP3A, NDUFS7, SHF, DBP, ZNF638, TMEM107, SIAE, TAF1D, SCAND3, ZFR2, TTI2, ZNF3, H4C11, DPP9, H2BC3, H4C1, H2AC12, H4C2, FKRP, H3C12, S1PR3, WDR31, PTCH2,
ZNF781, RTCA, H4C9, GTF2IRD2, C5orf63, MICA, ARGFXP1, AC098614.2, MARCKSL1P2, H2AC7, OSBPL10, MAPK9, YEATS2, TSPAN10, XYLT2, H4C13, U91328.2, CSKMT, GNPTAB, H3C13, VPS50, E2F3P2, ZNF277, ZNF75A, CCL16,
ARGFX, H3C15, H3C14, PCDHGB8P, ATP5PD, KCNMB4, ISCA1, BRIX1, H3P4, H2AC4, H2BC10, OR51E2, AMT, NPHP1, ST8SIA1, EPHA3, HINT3, PLEKHJ1, H2AC8, ANKRD30B, AKIP1, DACT3, OPRK1, PLCD4, H2BC11,
LGR6, SEC22A, HLCS, H4C6, H3C3, TUBD1, TCF7L1, TMEM120B, MAPK12, SATB2, H2AC15, AC004386.4, DDX25, RP1-62D2.4, DDX19A, ADCY9, SPAG7, TEDDM1, ELOA3BP, PGPEP1, NDUFB1, NPAP1P3, ZNF623, H2BC17, KIAA0586,
SKP2, ZNF835, ANKRD62, GCM1, IL1RAPL1, H4C14, RABGGTB, DAGLB, MIGA1, CTD-2369P2.10, DAND5, AC111200.2, BOLA2P2, MATCAP2, NDRG3, ADRB1, SERAC1, LASP1NB, ZSCAN5A, CELF5, BAG4, NUGGC, RPL7L1, ZNF66, DEF8,
ICA1L, ZNF284, H4C15, ZNF500, AZU1, PRMT7, MAGED4, RP11-628J14.1, OAZ3, CHAF1B, H2AC16, NGRN, ACSF2, RP11-229P13.2, H4C4, POMZP3, CABYRP1, RP11-350G24.2, H2BC5, GPR137C, H3C11, RPS3AP46, DNAL1, RP11-156J23.1, FAM76A,
SLC25A48, CELF4, HMOX2, H2AC21, INTS10, SLC28A2, H2BC27P, ALG14, KLHL2, CCDC24, RANBP1, RP11-570L14.1, PPIAL4G, LILRA5, MSX1, MAPKBP1, CPEB1, ADAMTS18, KIN, SUMO2P17, UAP1L1, NOVA1, H3C7, SPIB, SACK1A,
RIMBP3B, TBR1, VTI1A, ADPRHL1, BCL10, H4C5, RND2, ZNF90P3, RP11-629P16.1, H3C1, MIR9-1HG, FSD2, TRO, SLC5A5, FOXB1, CTD-3020H12.3, AP5M1, BPNT1, EIF4A2, FKBP9P1, OR4F28P, FAM110D, CCNDBP1, GTF3C5, BRAT1,
RP11-91A18.1, ADGRD2, GNL3, RP11-560O20.1, CDKL1, SLC24A4, ZNF286B, GRIA4, SLC1A6, ZSWIM1, AC008686.1, GPR4, ANKRD13D, SGO1, KY, H2BP2, EFCAB12, SFI1, GPR35, CDK19, AC004980.7, LNX2, TMEM130, H2AC19, FCGR2A,
SCLY, LIMS4, CPT2, POM121L9P, DCAKD, ARIH1, SBNO1, AC002314.4, C19orf48P, SNHG32, AQR, SAPCD2P2, MTHFD2P1, SRGAP2B, RAB29, DUSP21, TRIM64EP, PCDHGB6, DSTNP1, RIPPLY3, H4C16, LIN37, FANCD2, TMC5, SLITRK2,
PPIL6, TOR3A, NEK4, GGA1, NIFKP4, ING1, EMX2, ATP7A, DDB1, MROH8, TLCD2, RP11-333E13.4, KB-1980E6.2, MRPS17P1, RPL32, CTD-2062F14.2, C20orf144, BLCAP, RHNO1, GPATCH2, ZGLP1, C3orf70, CRELD2, H4C8, TMEM41A,
RP11-345J4.3, NOP56, YIPF4, EXOSC6, ABC7-42418200C9.1, FGF18, H2BC12L, SUZ12P1, VENTX, ATP8A2, H2BC9, RP11-844P9.4, MAP1LC3B, SLC15A1, RP11-408E1.1, PSPN, USF1, SYCP3, PRKAG1, SCUBE1, SGPL1, SETP5, ZNF688, SNHG33, H3C2
